PIM1 (Pim-1 proto-oncogene, serine/threonine kinase)
Homo sapiens, TransmiR v3, literature

Activated microRNAs (6):
- hsa-mir-17: feedback loop; PMID 23749113
- hsa-mir-18a: PMID 23749113
- hsa-mir-19a: PMID 23749113
- hsa-mir-19b-1: PMID 23749113
- hsa-mir-20a: PMID 23749113
- hsa-mir-92a-1: PMID 23749113
